Transcription factor: ZNF829 (zinc finger protein 829)
Species: Homo sapiens
Database: ChEA3 tissue library, upper GI
Content: genes co-expressed with the factor in samples of this tissue

Co-expressed genes (300):
CTB-2L9.1, CYP51A1P2, LRRC37A12P, AC017078.1, C1QTNF8, SLCO1B7, RP11-57C19.6, VN1R31P, RPL7P17, AC068522.4, RP11-357G3.2, TPRX1, POU2AF2, CALHM3, SLC4A8, FCF1P7, RPL17P45, VWC2L, LUZP2, SYT6, TMEM132E, DCDC1, ADAMTSL3, HNRNPKP4, RPL7P3,
TTL, KBTBD3, BCAS4, CEP290, MED12L, PEX5L, GLB1L3, SLC25A30, PDZD7, TRAPPC3L, TMEM200C, TRMT9B, CFAP251, HMGB1P45, MEFV, CFAP299, TYR, RP11-215P8.1, NPM2, CRACD, CCDC148, CLRN1, PHACTR3, MEIOC, FAM221A,
SLC25A41, SPINK9, CCDC122, ZNF556, TTC16, C2orf81, SFTA2, KYNU, DOCK8-AS1, VEZF1, TLCD2, GRM6, DDHD1, RP11-749H20.3, SLC7A13, CACNA1E, LINC02210, ANKRD36, SPEF2, DCAF10, SPATA2P1, SPATA6L, STOX2, TPH2, TNFRSF9,
BRSK2, RP11-507M3.1, SVOP, CCDC198, TSEN2, VWA5B1, HSPB9, ARHGAP22, FHAD1, TSNAXIP1, KCNS2, ZNF621, ZNF490, AK7, OR4A14P, STARD6, RNFT2, ZNF66, CFAP92, RP11-619A10.1, ZNF445, ALMS1P1, CCDC157, PNMA5, TCAF2,
KIAA2012, RPL10AP5, LPAL2, ZNF605, ANKRD39, VPS35L, ARC, SPACA9, MGAT4C, ZNF225, CCDC30, WDR70, FSIP2, INTU, TEX9, VWA3B, RP11-483G21.3, ASB3, BEND2, PCDHA4, CARM1LP, RP11-366M4.1, PLAC1, ZNF844, MAB21L3,
AP002962.1, SSTR2, KLHL35, SPAG16, CYP4F8, ATXN3, PHYHIPL, GDF5, FAM111B, REXO1L1P, PATL2, CHST12, PUS7L, ANKRD26, DUXA, AL356289.1, MRPL42, USP32P1, DDX55P1, ZNF471, HCAR1, RP11-313P13.4, GULP1, NHLRC4, MAP2K6,
DNAH3, BLK, DRD1, RP9P, IGHVII-30-43, CELF5, CYP46A1, RP11-583F2.1, CCDC39, RSF1, CFC1B, ZNF562, MTND4P35, RP11-166J5.1, ERBB4, CCDC191, SEC63P1, TRAPPC12, IFTAP, AURKAP1, CFAP263, LINC00933, ZNF774, CFAP52, CFAP54,
XKR9, SMIM18, MNS1, TSPAN19, XKR4, CERS5, YWHAQP5, CCDC146, ZNF19, SLFN12L, SRSF11, RABL2A, FBXO15, ZNF280D, POTEC, KPNA5, STMND1, SLC6A20, RP11-58E21.1, GEMIN6, NR0B1, AADACL2, TTYH1, PROSER3, FGF13,
CDH7, RPS6KA5, DHRS4L1, NACAP5, GABPB2, CRELD1, CFAP53, DNAI3, NOPCHAP1, TOGARAM2, IBA57, PMS2P6, TECRL, PLA2G2D, RPL21P18, WDR49, REL, KIF3A, SMIM8, ULBP1, ZNF506, UBTFL8, PCDHGA6, RP11-286N22.8, ATP8B3,
CCDC40, USHBP1, VGLL3, SCLY, NME7, DYNC2I1, RASD1, RP11-144C15.2, HMGB1P3, RP11-313J2.1, PNISR, TMEM212, WDPCP, HAS1, FAIM2, RPH3AL, PTGR2, RP11-697E2.6, TRIM73, PDHB, NUGGC, RIMS4, INTS6, MARCKSL1P2, ISM1,
PHTF1, HMGN1P20, CCDC144A, SPAG17, CFAP69, KIF21A, RP11-339B21.8, RP11-522B15.1, KY, HSD17B13, PKMP3, SCRG1, SHISA9, CLN5, RP11-356M20.2, ASTN2, ARL17A, CCDC180, FCRL5, SLC35E3, VEPH1, RP11-486A14.1, UBE2V2, HERC2P8, HLA-DQA1,
SCAPER, MAP9, MORN3, TCTN1, SUCLG2P4, BTBD8, ZSWIM1, CEACAM22P, ERLEC1, DNAJB1, NEURL1, IRS4, SRGAP3, CFAP36, HECW1, ZNF493, AC110926.4, SNRNP27, RP11-147L13.7, MRPS23, OPHN1, SLC11A1, FBXW10, ANKRD11, GOLGA2P5
